# unc119a

Organism: Danio rerio
Source: FishEnrichr library GO Biological Process 2018
Set type: genes annotated to a Gene Ontology biological process

Genes (53):
arl3l1, atp6v0a1a, ccdc40, cdh2, cep162, cfap161, cfap20, cfap263, cfl1, clrn1, cryaba, cryabb, cxcl12a, ddx61, elmo1, flncb, foxj1a, foxj1b, hsp90aa1, ift54, ift56, kif3a, LOC100331508, LOC100332293, megf10,
naca, ncf1, nek1, nphp3, ocrl, odad4, patl1, pax2a, ptpdc1a, ptpdc1b, rab1ab, sav1, septin4a, septin5a, septin5b, si:ch211-153a8, si:dkey-201l21, si:dkey-23f9, snx10a, stil, tcp10, tmem237a, tmem237b, tnni2a, ttc36,
ubxn2a, unc119b, unc45b
